Organism: Canis lupus familiaris
Source: Gene Ontology annotations
Aspect: biological process
Evidence codes: IBA biological aspect of ancestor; IEA electronic annotation

Genes annotated directly (2):
- CGAS (cyclic GMP-AMP synthase): involved in, IBA; IEA
- IL23A (interleukin 23 subunit alpha): involved in, IBA; IEA

Genes annotated directly: involved in, IEA (14):
- DTX3L (deltex E3 ubiquitin ligase 3L)
- HSP90AA1 (heat shock protein 90 alpha family class A member 1)
- IL12B (interleukin 12B)
- IL12RB1 (interleukin 12 receptor subunit beta 1)
- IL23R (interleukin 23 receptor)
- MAVS (mitochondrial antiviral signaling protein)
- PTPN22 (protein tyrosine phosphatase non-receptor type 22)
- PYCARD (PYD and CARD domain containing)
- SELENOK (selenoprotein K)
- SIN3A (SIN3 transcription regulator family member A)
- TOMM70 (translocase of outer mitochondrial membrane 70)
- TRAF3IP2 (TRAF3 interacting protein 2)
- TRIM22 (tripartite motif containing 22)
- TRIM44 (tripartite motif containing 44)

GO term: positive regulation of defense response to virus by host
Any host process that results in the promotion of antiviral immune response mechanisms, thereby limiting viral replication.
Identifier: GO:0002230
Synonyms: positive regulation of antiviral response by host; up regulation of antiviral response by host; up-regulation of antiviral response by host; upregulation of antiviral response by host
Parent terms: is a regulation of defense response to virus by host
